Organism: Drosophila melanogaster
Source: FlyEnrichr library GO Biological Process 2018
Set type: genes annotated to a Gene Ontology biological process

Genes (13):
Atpalpha, CG10413, CG11703, CG12773, CG33310, CG5250, JYalpha, kcc, Ncc69, NKCC, nrv1, nrv2, nrv3

Set: potassium ion homeostasis (GO:0055075)
